# Rectosigmoid neoplasm

Organism: Homo sapiens
Source: Enrichr library Rare Diseases GeneRIF ARCHS4 Predictions
Set type: genes associated with a disease
Resource: https://www.ncbi.nlm.nih.gov/gene/about-generif

Genes (200):
SLC39A1, PDIA4, NECTIN2, SLC7A1, UPF1, PRPF19, SLC1A5, TPM4, ARHGAP11A, PDIA3, VCP, UBTF, INCENP, MAPKAPK2, PTBP1, ISY1-RAB43, GPR107, FUS, STIP1, MYBBP1A, SZRD1, HNRNPM, ACIN1, HNRNPU, PES1,
RAB35, CAD, LONP1, HNRNPL, GTF3C1, SENP3, DHX37, MOGS, SND1, SMARCD2, HDGF, DAZAP1, TPD52L2, ABL1, RCC2, SMARCD1, CCAR2, PRKDC, PLCB3, GARS1, TRIP10, PRKCSH, GATAD2A, WDR5, EIF4G1,
SMG5, HSPA9, KHSRP, TCF3, KPNB1, GANAB, PSMD3, EIF5A, HNRNPF, NOP14, HNRNPK, SEC61A1, PHRF1, BAG6, ATAD3A, NEMP1, HNRNPUL1, NFKB2, MCM2, LAMP1, B4GALT5, AARS1, SEC16A, NONO, FLII,
YBX1, TMEM63B, EIF3C, XPO1, UBE2Z, IPO5, SHMT2, TNIP1, XPOT, CLTC, CALR, NUP153, TRIM25, KIFC1, HNRNPA3, BLTP2, NOP9, KDM5C, NACC1, TAF15, HYOU1, CARM1, CCDC47, ALYREF, DHX9,
FUBP3, SRRT, IRAK1, EIF3A, DDX54, GCN1, HMGXB3, FOXM1, PSMD2, SUPT6H, EIF4H, PPIF, SYNCRIP, SURF4, SDF4, AKT1S1, CAPRIN1, SEPTIN9, PPM1G, SNRNP200, HDLBP, TPX2, CANX, NIBAN2, EEF2,
PDIA6, PTPN1, SLC39A7, LARP1, LMNB1, U2AF2, WDR1, CHD4, NSUN2, TM9SF3, YKT6, LRRC59, PTPN11, CYFIP1, VAV2, HNRNPA2B1, PRPF8, PRRC2A, SSRP1, CNOT1, SART1, ATP13A3, NCAPG2, HSPD1, SERBP1,
RAD23B, HDAC1, NCAPD2, PPP1R14B, IER3, TRIM28, SRSF1, HUWE1, UBE2E1, TFDP1, HNRNPAB, ERF, CTNNA1, IARS2, E2F1, ACTN4, JPT2, PIP5K1A, AHCY, EIF3B, LRPPRC, HIRA, TMED9, ATXN2L, USP5,
CHMP4B, ILF3, LMNB2, MCM4, NELFB, AKT1, ANKRD52, MAPKAP1, PI4K2B, VARS1, NAA50, APH1A, CMTR1, ETF1, ZDHHC5, P4HB, AP3D1, TRAF7, PKM, MLEC, NUP205, FAM120A, SLC4A2, IPO7, ABCC1
